Structure: Dapa
Species: Caenorhabditis elegans
Database: Alliance of Genome Resources curated wild-type expression
Description: embryonic cell
Identifier: WBbt:0006004
Parent terms: is a embryonic cell

Genes expressed here (3):
- pes-1 (Forkhead box protein pes-1): (Nematoda Life Stage, in situ reporter) PMID:8162851
- fkh-2 (Forkhead box protein fkh-2): (Nematoda Life Stage, in situ reporter) PMID:11044397
- pal-1 (Homeobox protein pal-1): (Nematoda Life Stage, immunohistochemistry) PMID:11133155
